# vesicle cargo loading

Organism: Rattus norvegicus
Source: Gene Ontology annotations
Aspect: biological process
Evidence codes: IBA biological aspect of ancestor; ISO sequence orthology; ISS sequence or structural similarity

The formation of a macromolecular complex between the coat proteins and proteins and/or lipoproteins that are going to be transported by a vesicle.

Genes annotated directly (3):
- Picalm (phosphatidylinositol binding clathrin assembly protein): involved in, ISS; ISO
- Kif13a (kinesin family member 13A): involved in, ISO
- Mia2 (MIA SH3 domain ER export factor 2): involved in, IBA; ISO

Further genes annotated to more specific terms (15):
- Sec24c (SEC24 homolog C, COPII component)
- Sec31a (SEC31 homolog A, COPII component)
- Sar1a (secretion associated, Ras related GTPase 1A)
- Rab1a (RAB1A, member RAS oncogene family)
- Sar1b (secretion associated, Ras related GTPase 1B)
- Scap (SREBF chaperone)
- Tbc1d20 (TBC1 domain family, member 20)
- Sec24a (SEC24 homolog A, COPII component)
- Cideb (cell death-inducing DFFA-like effector b)
- Sec24b (SEC24 homolog B, COPII component)
- Sec23a (SEC23 A, COPII component)
- Sec24d (SEC24 homolog D, COPII component)
- Surf4 (surfeit 4)
- Sec13 (SEC13, nuclear pore and COPII component)
- Mia3 (MIA SH3 domain ER export factor 3)

Identifier: GO:0035459
Synonyms: cargo loading into vesicle; cargo selection
Parent terms: is a transport; part of vesicle-mediated transport
Child terms with annotated genes: COPII-coated vesicle cargo loading (16)
